Organism: Homo sapiens
Source: miEAA, GO Annotations mature

microRNAs (3):
- hsa-miR-449a
- hsa-miR-20a-5p
- hsa-miR-206

microRNA set: negative regulation of phosphatidylinositol 3-kinase signaling (GO:0014067)
